Organism: Homo sapiens
Source: Enrichr library Rummagene kinases
Set type: gene sets mined from supplementary tables of open-access papers
Resource: https://rummagene.com/

Genes (155):
CLCA2, TM2D1, BCL10, GBP4, NEXN, ANKRD13C, USP33, LRRIQ3, L1TD1, ACADM, DNAI4, MSH4, BTBD8, SGIP1, MYSM1, NEGR1, GBP5, ALG6, RPL5, BRDT, MCOLN2, LRRC8B, CTBS, LHX8, DDAH1,
PIGK, PRKAA2, CCDC18, PATJ, ZNHIT6, GBP2, SLC44A5, PDE4B, GFI1, USP24, SYDE2, MCOLN3, SLC35D1, LEPROT, LRRC8C, TYW3, AK5, ROR1, LMO4, ZRANB2, IL12RB2, HS2ST1, BARHL2, BSND, JUN,
FNBP1L, GBP1, ODF2L, DIPK1A, KYAT3, CCN1, DOCK7, DR1, USP1, RPF1, CLCA1, HFM1, FYB2, PTGFR, SH3GLB1, GBP7, PLPP3, GTF2B, IFI44, EPHX4, TNNI3K, ABCA4, SRSF11, MIGA1, LRRC8D,
NFIA, TACSTD2, AK4, EFCAB7, INSL5, FOXD3, ITGB3BP, LRRC40, ZZZ3, RPAP2, LPAR3, WLS, ADGRL2, KANK4, FGGY, ZNF326, PCSK9, ATG4C, TGFBR3, TMED5, CRYZ, GIPC2, MTF2, PTGER3, PGM1,
CACHD1, SSX2IP, RBMX, DAB1, TTLL7, FPGT, EVI5, GLMN, DNAJB4, ST6GALNAC5, COL24A1, DNAI3, FPGT-TNNI3K, CLCA4, DNASE2B, HOOK1, BCAR3, GNG5, JAK1, MIER1, GBP3, GNG5B, ADGRL4, UBE2U, RABGGTB,
AK4P3, GCLM, OMA1, DEPDC1, CTH, IL23R, PKN2, IFI44L, SERBP1, GADD45A, SAMD13, DNAJC6, CDC7, ASB17, LEPR, ST6GALNAC3, PRKACB, LRRC7, ZNF644, CYP2J2, DNTTIP2, C8A, ERICH3, FUBP1, ANGPTL3,
RAVER2, DYNLT5, C8B, GNG12, RPE65

Gene set: PMC5189935-pmed.1002201.s013.xlsx-HR HER2- Deletion-1P22 2 ERBB2
Study: PMC5189935
